Organism: Homo sapiens
Source: DisGeNET, all sources
Class: Neoplastic Process

Score 0.3 or more (7):
IDH1, IDH2, DTX1, GDNF, HES1, HEY1, GFOD3P

Score 0.1 to 0.3 (6):
- CIC (capicua transcriptional repressor)
- CDKN2A (cyclin dependent kinase inhibitor 2A)
- EGFR (epidermal growth factor receptor)
- MGMT (O-6-methylguanine-DNA methyltransferase)
- TP53 (tumor protein p53)
- OLIG2 (oligodendrocyte transcription factor 2)

Score below 0.1, mostly text-mined (257):
GFAP FUBP1 ATRX TERT BRAF PTEN TP73 ARHGAP24 LOC110806263 CDKN2C MKI67 SYP MIB1 CAV1 PDGFRA INA H3P10 BCL2 CDKN2B FGFR1 IGFBP2 MBP CACNA1F CDK2 CDKN1B
KLF6 COX8A CSPG4 CTNNB1 DCX DES DSC3 GSTT1 HTC2 IL2 MDM2 MET NOS1 NOS2 NOTCH2 SST STAR CNTN2 VEGFA CIB1 BICRA AJAP1 KIAA1549 BCAN BEX2
OLIG1 MIR137 MIR409 ACLY ACTB ADCYAP1R1 ADM AKT1 ANXA1 APC BIRC5 ASCL1 CCND1 CA8 CA9 CD34 CD63 CDH1 CDK4 CFL1 CHI3L1 CNP MAP3K8 CPE CREB1
CSE1L DAP DAPK1 DMBT1 DNASE1 ATN1 DUSP2 DYRK1A EMP3 ENO2 EPAS1 EPHB2 ERCC2 ETV4 EZH2 FGF2 FLT1 AFF2 FXN GLUL ARHGAP35 MSH6 H3-3A H3-3B HMGB1
HNRNPA1 HSPG2 TNC IL2RB IL13 ITGA2B LGALS1 LGALS3 MCM6 CD99 MT-CO2 MMUT NF2 NKX2-2 NOTCH1 NPY PAX6 PCNA PDE3B PDGFA PEG3 PIK3CA PIK3CB PIK3CD PIK3CG
PLA2G4A PLG POU3F1 MAPK1 PSMA5 PTAFR PTGS2 PTPN6 PTPRZ1 RAC1 RASA1 RB1 REST S100A4 SDHB SLC1A1 SLC2A1 SLC9A1 SMARCA2 SMARCA4 SNCB SOX2 SOX10 SULT1E1 AURKA
SULT2A1 SYN1 THBS1 TIMP4 TNF TNR CRISP2 TYK2 TYROBP UBE2I UGT8 VIM ZAP70 PRDM2 BTG2 MAFK LHX3 ADAM12 H3C1 H3C4 H3C3 H3C6 H3C11 H3C8 H3C12
H3C10 H3C2 RAD54L CUL3 CNTNAP1 PLA2G4C PSMG1 PTCH2 TSC22D1 H3C7 DIRAS3 GDF15 EEF1E1 RAB3D RGS6 RIMS2 MELK LRIG2 AP5Z1 EDIL3 ZNF197 CCNO TUBB3 NDC80 MRPL28
MXD4 IGF2BP3 NES ARPP21 HPSE SUB1 MYT1L KIF1B PLCB1 RYBP POT1 LRIG1 CNTNAP2 LATS2 ANKRD1 GLS2 ARHGEF16 GPR162 NXT1 NOP53 NT5C FOXP3 WT1-AS ATRAID ATAD2B
LAMTOR1 HES6 GPR158 PARVG SOX17 DERL1 GEMIN7 MINDY3 PPP1R2C NKX6-2 SPZ1 MTDH NAPRT MAL2 CSMD2 TPPP2 SLC5A8 ZNF296 CITED4 PRSS55 TBATA ZAR1 TSPAN33 MIR134 XRCC6P5
MIR379 MIR487B HNRNPA1P10 MIR656 DUX4 H3P12 H3P9

Disease: Well Differentiated Oligodendroglioma
UMLS: C0751396
